SREBF1
Homo sapiens, Enrichr library Transcription Factor PPIs

Set type: proteins that physically interact with the named protein or belong to its complex

Genes (69):
AR, ATM, ATXN1, ATXN1L, CASP3, CDK1, CDK8, CREBBP, EGF, EP300, ESR1, ESR2, EWSR1, FASN, FBXW7, GCK, GCN1, GSK3B, HMGB1, HNF4A, HSP90AA1, HSP90AB1, ID3, INSIG1, INSIG2,
KAT2A, KLF13, LMNA, MAPK1, MAPK3, MED1, MED12, MED13, MED14, MED15, MED17, MED21, MED23, MED24, MED25, MED26, MED7, NR0B1, PCBD1, PLA2G6, PPARGC1B, PRKACA, PRKCI, RELA, RUVBL2,
SCAP, SIK1, SIRT1, SMARCD3, SP1, SREBF2, SUMO1, SUMO2, TADA2B, TADA3, TP53, TRRAP, TWIST2, UBC, UBE2I, USF1, YY1, ZBTB7A, ZBTB7C
